Organism: Homo sapiens
Source: ChEA3 tissue library, osteoblast
Content: genes co-expressed with the factor in samples of this tissue

Co-expressed genes (300):
SULT2A1, CCDC198, KCNG4, RPL29P25, ADGRE2, SLC6A20, ZNF716, METTL21A, ACSF3, CYB5R5, C12orf76, HINFP, ABCC9, GUSBP2, C2, C2orf81, RILPL2, ZBTB25, RP11-346C16.6, GBP4, HELB, MTCO1P25, HLA-DQA1, TMEM236, TSPAN10,
CH17-60O17.11, IGHVII-44-2D, MYH7B, SLC25A45, RP11-124D2.7, PTGR2, ASB18, CASP10, SEC14L6, DPY19L2P2, KLRD1, SLC38A9, SLC19A3, TMEM45A, MGAT4C, PINLYP, CIITA, PARP15, CCL22, RP11-452D2.2, SLC35E3, C4orf36, ATP9B, SLC19A4P, DNAH12,
MYO15A, AC109344.1, HYPK, ZNF26, CRIPTO, TMEM239, MED9, PEX26, PLA2G10, FAM228B, TMEM213, TTYH1, CCDC122, ZNF793, HCAR1, ALOX12P2, GPR37L1, CTCFL, ZNF483, NIBAN3, GSDMA, CFAP221, YBX1P7, ZC3H12D, ZNF554,
AGBL4, RPL21P122, FRK, BEST1, ZNF99, STMND1, CYP3A5, MTRFR, LRRD1, ZNF383, AKR1B15, RPAP2, CDC20B, SLC12A3, ABCB5, SPEF2, RDH16, AC008072.1, UNGP1, POU5F1B, PDE6A, OLA1P3, NUGGC, UNC80, CPT2,
CHST12, PGPEP1, NOTO, TERB1, WDPCP, RP11-526A4.1, CTC-479C5.12, RP11-1023L17.2, ALDH8A1, KMO, CCL16, SLC44A3-AS1, KIF6, RP11-719K4.7, STK33, NOPCHAP1, SLC28A2, RP11-192H23.4, RP11-47I22.4, IL12RB1, RP11-823P9.3, CCDC125, ANKLE1, IGSF6, OPHN1,
DNAH6, ZNF208, GABPB2, RP11-307A17.2, EVPL, LRRC74B, SPN, RP11-381O7.3, ADGRF1, ATP10B, ONECUT3, ATP1A4, FTO, NCMAP, ANKRD62, MCF2L2, AL023806.1, CFAP54, RP11-124L9.2, RP11-169L17.3, PLIN5, TMEM212, GRHL2, ATAD3C, ZNF766,
APOL4, CFAP251, C15orf40, IBA57, ZNF385C, ZNF7, PCDHA4, ZNF774, ATXN3, PLEKHD1, RP11-339B9.1, CTD-2110K23.1, FCAR, SRGAP3, NWD1, RP11-188P8.3, AGBL1, PPP5D1P, MIPOL1, SSTR2, ASB3, LINC02898, ADGRD2, RP11-231P20.6, TOGARAM2,
GRAMD4P3, IL40, ZBTB8B, HMGN1P12, GADL1, MRLN, ABHD1, RSPH6A, KIAA1328, HMGB1P8, LY9, RP1-76C18.1, GALR1, FGF13, NDUFB9P1, TCEANC, ACACB, REL, APOBEC3G, RP4-682E18.1, GTF2IRD2, ZNF506, FER1L5, ZNF670-ZNF695, SRL,
NBPF9, PGAM1P9, VWA5B1, RP11-77H9.1, SIDT1, ACSM2A, RP11-583F2.1, ACAP1, DLEC1, KIR3DX1, RP11-308D16.2, ATP5MGL, RP11-270M14.1, KYNU, OPRD1, RP11-10O17.1, FAM186A, EXD1, SEC14L4, SLFN12L, SPINK9, H2BC6, ZNF713, TAF8, HTN3,
MUC5B, SLC22A20P, HNRNPA1P54, SLC24A4, SACK1F, FAM135B, MYORG, DNAJC19P6, TBPL2, HMGB1P39, GLB1L3, TNFRSF9, RFFL, KIAA2012, SLC27A5, GSTO2, NLRP8, AC111200.2, ARL17B, SPIRE2, NCKAP1L, GLRA1, C4BPB, SULT1B1, MYO7A,
SYT17, IYD, HTN1, CFAP107, FAM241A, AL049794.1, DCDC1, DNAAF6, PTPN7, RP11-74M13.4, GAB2, IGLV2-8, AP005901.1, C6orf141, FSIP2, SALL4, IGLV3-19, NOS1, CRTAP, AL645728.1, YWHAQP5, INSL6, CYP3A43, FAM9B, PIGR,
RP11-757G14.3, ZNF891, IGHVII-20-3, IFI44L, BNIP3P37, CYSLTR1, ZNF430, AC005033.6, RASEF, SLC52A1, CSF3R, IKZF3, ACOXL, ZNF429, HNF1A, PRRG4, MRPS17P1, OTUD4P1, GLIPR1L2, AC009060.1, AC009967.3, ANKRD36BP2, CALB1, CHRNA7, KPNA5

Transcription factor: VENTX (VENT homeobox)
